Organism: Canis lupus familiaris
Source: Gene Ontology annotations
Aspect: biological process
Evidence codes: IEA electronic annotation

Genes annotated directly (1):
- HSP90AA1 (heat shock protein 90 alpha family class A member 1): involved in, IEA

GO term: neurofibrillary tangle assembly
The aggregation, arrangement and bonding together of a set of components to form a neurofibrillary tangle.
Identifier: GO:1902988
Synonyms: neurofibrillary tangle formation
Parent terms: is a inclusion body assembly
